Phenotype: Neuronal loss in the cerebral cortex
Species: Homo sapiens
Database: Human Phenotype Ontology gene annotations
Identifier: HP:0007190
Parent terms: is a Abnormal cerebral cortex morphology

Genes with this phenotype in their diseases (8):
- SQSTM1 (sequestosome 1): Frontotemporal dementia with motor neuron disease (ORPHA:275872, frequent)
- FUS (FUS DNA/RNA binding protein): Frontotemporal dementia with motor neuron disease (ORPHA:275872, frequent)
- TBK1 (TANK binding kinase 1): Frontotemporal dementia with motor neuron disease (ORPHA:275872, frequent)
- PIGA (phosphatidylinositol glycan anchor biosynthesis class A): multiple congenital anomalies-hypotonia-seizures syndrome 2 (OMIM:300868, 1/1)
- TARDBP (TAR DNA binding protein): Frontotemporal dementia with motor neuron disease (ORPHA:275872, frequent)
- PC (pyruvate carboxylase): pyruvate carboxylase deficiency disease (OMIM:266150)
- VCP (valosin containing protein): Frontotemporal dementia with motor neuron disease (ORPHA:275872, frequent)
- CHCHD10 (coiled-coil-helix-coiled-coil-helix domain containing 10): Frontotemporal dementia with motor neuron disease (ORPHA:275872, frequent)
